positive regulation of protein kinase activity (GO:0045860)
Danio rerio, FishEnrichr library GO Biological Process GeneRIF

Set type: genes linked to the term through PubMed papers that mention both

Genes (17):
- ccdc28b (coiled-coil domain containing 28B)
- cdk10 (cyclin dependent kinase 10)
- crb1 (crumbs cell polarity complex component 1)
- epb41l5 (erythrocyte membrane protein band 4.1 like 5)
- gsk3ba (glycogen synthase kinase 3 beta, genome duplicate a)
- ip6k2a (inositol hexakisphosphate kinase 2a)
- irf6 (interferon regulatory factor 6)
- myd88 (MYD88 innate immune signal transduction adaptor)
- ptk7b (protein tyrosine kinase 7b)
- pyroxd1 (pyridine nucleotide-disulphide oxidoreductase domain 1)
- raf1a (Raf-1 proto-oncogene, serine/threonine kinase a)
- shha (sonic hedgehog signaling molecule a)
- smad3a (SMAD family member 3a)
- smad3b (SMAD family member 3b)
- tbk1 (TANK-binding kinase 1)
- wwtr1 (WW domain containing transcription regulator 1)
- yap1 (Yes1 associated transcriptional regulator)
